# positive regulation of intralumenal vesicle formation

Organism: Homo sapiens
Source: Gene Ontology annotations
Aspect: biological process
Evidence codes: IEA electronic annotation; IMP mutant phenotype; ISS sequence or structural similarity

Any process that activates or increases the frequency, rate or extent of intralumenal vesicle formation.

Genes annotated directly (2):
- PLD3 (phospholipase D family member 3): involved in, IMP PMID:39423811; IEA
- PLD4 (phospholipase D family member 4): involved in, ISS; IEA

Identifier: GO:1905367
Synonyms: positive regulation of endosome membrane budding; up regulation of endosome membrane budding; up regulation of intralumenal vesicle formation; up-regulation of endosome membrane budding; up-regulation of intralumenal vesicle formation; upregulation of endosome membrane budding
Parent terms: is a positive regulation of transport; is a positive regulation of endosome organization; is a regulation of intralumenal vesicle formation
Regulates: positively regulates intralumenal vesicle formation
